Organism: Mus musculus
Source: miEAA, miRTarBase mature

microRNAs (1):
mmu-miR-195a-5p

microRNA set: Zfp423
